# L-type sensillum L1

Organism: Drosophila melanogaster
Source: FlyBase phenotype annotations (phenotypic class, or the anatomical structure affected)

Most anterior L-type chemosensillum of the labellum, found in a relatively medial position (Hiroi et al., 2002).

Genes whose perturbation gives this phenotype (3):
- Ir25a (Ionotropic receptor 25a): Ir25a<2> PMID:35294865
- Ir56b (Ionotropic receptor 56b): Ir56b<GAL4> PMID:35294865; Ir56b<1.CRISPR> PMID:35294865
- Ir76b (Ionotropic receptor 76b): Ir76b<1> PMID:35294865

Identifier: FBbt:00100069
Parent terms: is a large labellar taste bristle
